# peptidyl-lysine glutarylation

Organism: Homo sapiens
Source: Gene Ontology annotations
Aspect: biological process
Evidence codes: IDA direct assay

The glutarylation of a lysine residue in a protein.

Genes annotated directly (1):
- KAT2A (lysine acetyltransferase 2A): involved in, IDA PMID:31542297

Identifier: GO:0106227
Parent terms: is a protein acylation
